# positive regulation of complement activation

Organism: Macaca mulatta
Source: Gene Ontology annotations
Aspect: biological process
Evidence codes: IEA electronic annotation

Any process that activates or increases the frequency, rate or extent of complement activation.

Genes annotated directly (3):
- IL1B (interleukin 1 beta): involved in, IEA
- CFHR5 (complement factor H related 5): involved in, IEA
- PHB1 (prohibitin 1): involved in, IEA

Further genes annotated to more specific terms (3):
CFP, TREM2, C3

Identifier: GO:0045917
Synonyms: positive regulation of complement cascade; up regulation of complement activation; up-regulation of complement activation; upregulation of complement activation
Parent terms: is a positive regulation of immune effector process; is a positive regulation of humoral immune response; is a regulation of complement activation
Regulates: positively regulates complement activation
Child terms with annotated genes: positive regulation of activation of membrane attack complex (1); positive regulation of complement activation, alternative pathway (1); positive regulation of complement activation, classical pathway (1)
